Zinc fingers PCLO-type
Homo sapiens, HGNC gene groups

Piccolo zinc fingers were found to interact with the dual prenylated rab3A and VAMP2/Synaptobrevin II receptor PRA1. There are eight conserved cysteines in Piccolo-type zinc fingers, suggesting that they coordinate two zinc ligands. References: PMID:23403927, PMID:10707984.

Identifier: HGNC group 2125
Parent terms: subgroup of Zinc fingers

Members (2):
- PCLO (piccolo presynaptic cytomatrix protein)
- BSN (bassoon presynaptic cytomatrix protein)
